Cell type: Epithelial cells, Gallbladder
Species: Sus scrofa
Database: singleCellBase
Papers: Early pathogenesis of cystic fibrosis gallbladder disease in a porcine model
Tissue: Gallbladder

Markers, PMID 32719544 (3):
- CFTR (CF transmembrane conductance regulator)
- LOC110259164 (mucin-5B)
- MUC5AC (mucin 5AC, oligomeric mucus/gel-forming)
